Organism: Homo sapiens
Source: ChEA3 tissue library, adipose
Content: genes co-expressed with the factor in samples of this tissue

Co-expressed genes (300):
SAG HNRNPA1P54 ZBTB8B HINFP BTBD7P1 WDR31 CEP43 SFI1 RIC3 TNFRSF13C USP8 PXMP4 ZNF506 LRRC69 MMS22L PDZD7 EFCAB11 KCNMB1 GDPGP1 SCN3B KAT7 MOGAT3 SLC15A1 ANK3 KIR3DX1
TTC7B AP4S1 GPR157 PLEKHA3 RP11-229P13.2 RP11-44M6.3 NPFFR1 CDH7 PRRG3 RAD54L2 ZNF70 CDKL5 GEMIN6 ATP1B2 PARD6B CACNA1D RPS6KA5 GRIN2B SHC4 ZBTB20 KCNJ15 SLC1A6 SCIN MYO9A CHST12
SRGAP1 ZBTB8A MGAT4C CHST5 ZNF268 MARVELD3 EXPH5 TRIM72 ZSWIM1 AFG2A METTL21A PPIAL4G SYT12 RP11-38O23.4 ZNF527 ZNF562 SNX22 SLC25A45 CYP1A2 TNRC6B MIR9-1HG ZNF570 GABBR2 SYT5 NUDT6
HEPACAM SPECC1 LIPG ZNF891 USP49 MYO15A CEP41 SPATA17 PLCE1 ABHD18 CNR2 NAALADL2 AFMID ZNF568 ACSF3 SRCIN1 NHLRC2 ZNF100 RP11-617J18.1 APOBEC3D SHOX AC000367.1 HLA-DQA1 NEK5 RIPPLY3
ZNF652 LLNLF-187D8.1 MS4A10 ASB3 FOXL2NB ATXN7 AC073065.3 SLITRK5 PGBD4 FAM110D DNMT3A RND2 BTBD9 RP5-994D16.11 NCALD INTS6 LCLAT1 PIAS2 SNX27 NT5DC3 ANKS1B SKIDA1 CD47 LRRC4C IBA57
FBXO48 ZNF333 PATJ RAD51C TMPRSS3 ATP6V0A2 KIN GINS4 PPARA PCDHB9 PDZD8 KSR2 RBM41 ZBTB25 ACSL6 ASB15 ALG14 ERCC4 ZNF66 SCYL3 CCR4 ONECUT2 STRIP2 DNASE1 RPS2P45
RP11-583F2.1 PAK3 ZNF546 PAX1 ZNF578 ZNF286B PAX5 TOX4 RP4-569D19.5 KIAA1210 PCDHB1 PIGR TTLL5 TIMM50 TRIM41 CNNM2 VRK3 STK31 ICA1L RP11-93O17.2 TET2 CTSLP2 KLRD1 OCLN OTUD7B
PCSK6 TMEM41A TIPE1 CELF4 CNTLN AMER3 SYT14 PIGX ZNF284 CPEB1 TRIM38 RP11-480O10.2 TBR1 RP11-473P24.2 RP11-350G24.2 LIPH RP11-217O12.1 AC073055.2 RP11-334E6.2 RP11-503N18.5 FAM234B ADH6 PCNX2 SMG1P7 RAD52
CACNB4 NPAS3 SLC4A8 P2RX4 HMGN1P14 CTD-2369P2.10 HIVEP3 RP11-628J14.1 MPZL3 RUNX3 CCNI2 PRKN CNKSR2 PRRT2 RBM23 GJD2 SLC3A1 RPS3AP46 GRM3 FAM110B OSBPL6 UBTFL9 ZNF426 IL5RA PCDH9
YWHAQP5 TVP23A SUZ12P1 COMMD4 LDB3 GPR35 MTO1 PHIP SPATA4 HACE1 CD226 CEP97 GPATCH2 PRLHR U2AF1L4 CPNE5 CREG2 PPIL6 KCNJ3 SLC41A2 LRRC37A SYCP3 AC091493.1 EPPK1 RP11-43P5.1
METTL2A C16orf54 GPR85 ZNG1E ZNF397 RSRC1 CELF5 HNF1B ZNF414 CACNG2 DCLRE1C CTD-2062F14.2 BCDIN3D CNGB1 SLC17A8 FANCD2 SNRPD1 ARID3A MMACHC CLIP1 HAUS5 SLC35F1 ORC6 GCNT4 ZNF836
CDKL1 EYA1 GRIN2A SDC3 CACNA1A SENP2 ZNF280B FOXP2 CFAP157 ASAP1 RPGRIP1 FGF18 PITX1 RAB2B SLC14A1 HDAC9 NOCT PDGFA CES3 ACVR2B CDC42SE1 CSMD1 GAREM1 SLX4IP ELAVL3

Transcription factor: ZNF26 (zinc finger protein 26)
